Organism: Homo sapiens
Source: ChEA3 tissue library, other lower GI
Content: genes co-expressed with the factor in samples of this tissue

Co-expressed genes (300):
PFN1, TRAF7, HPS1, AP2M1, CLPTM1, SQSTM1, NECTIN2, MLF2, ARF1, CIZ1, AARS1, SDF4, CAPZB, CFL1, TFE3, RCN3, SZRD1, TKT, STRN4, RNF187, SH3GL1, GRINA, CLIP2, CYB5R3, BCAR1,
SARS1, SREBF1, SEPTIN9, ATN1, COLGALT1, ZFAND3, SLC35B2, NCOR2, OAZ1, NBL1, UBE2I, BAP1, ZYX, ULK1, PLXNB2, BAG6, SCAP, PSMD3, RAB5C, GIT1, QARS, SLC9A1, MED15, TLE5, GNAI2,
DOCK6, OTUD5, RIC8A, EIF4H, WIZ, DGCR2, CSNK1G2, PBXIP1, MAN2B1, SEC61A1, COTL1, KLHDC3, LAMP1, QSOX1, PLXNA1, SHISA5, PIP5K1C, MBOAT7, SETD1A, SHC1, ATP6V0D1, ATOSB, DBN1, FBLIM1, DCTN1,
TCF3, MYO1C, RUSC2, ZER1, METRNL, PTBP1, ALKBH5, TEAD3, PPP4C, ARPC1A, AGPAT1, CIC, MEF2D, MTCH1, PPP1R18, LGALS3BP, RAD23A, TMEM214, STARD3, COMT, FSCN1, INTS1, TMEM250, SLC39A13, TP53I11,
TGFB1, SLC12A4, NCLN, MARS1, ECE1, AP5Z1, EIF5A, CDC25B, CTDSP1, RNPEP, CTIF, PPP1R12C, SH2B2, ALDOA, ABCA2, MRPL10, CARM1, EHD2, SESN2, CDKN1A, FKBP10, MRC2, PKM, GSK3A, SEC16A,
ACTR1B, SLC1A5, GPC1, BAX, FZR1, FASN, IRAK1, SERPINH1, DVL2, MDH2, MEPCE, MAP7D1, KHSRP, EVI5L, GATAD2A, CALM3, PLOD1, RAB7A, PACS1, GAA, EIF3D, TAX1BP3, CTSD, MAPKAPK2, ORMDL3,
AKT1, COL6A1, ABL1, ABHD4, RPL27, MUS81, NSMF, CDIPT, TMEM259, TMEM94, PLEC, POLR2A, SBF1, PHF1, YARS1, ATG2A, USP5, PLPPR2, TMEM109, CHMP1A, SURF4, BCL7B, HCFC1, ERF, TBC1D9B,
NINJ1, NUCB1, SGSH, ITGB5, TSC22D4, IP6K1, ZBTB22, ATG9A, LAMB2, SIGMAR1, PRKCSH, PXN, BCL9L, RNF40, NCKIPSD, MXRA8, PRRC2A, RXRB, RHBDF1, FBRS, CLCN7, DAP, FLOT1, SMPD4, PPP6R1,
RNF10, CD99L2, YKT6, CHPF2, CD276, PSKH1, NADK, ATG13, FHIP2B, GPSM1, EEIG1, FADS2, SHMT2, VPS18, TCIRG1, CRTAP, MAPK3, ZNF358, EFEMP2, BCL2L1, CLSTN1, BMP1, MMP2, C11orf24, OAF,
PLD3, DVL1, PIGT, P4HB, POFUT2, ZDHHC8, CNOT12, SIDT2, UBB, VASP, MED24, LRRC8A, USF2, USP20, TRIM8, PPP2R5D, CPSF4, MAP2K2, TNFRSF12A, PGD, DDOST, SCYL1, OGFR, EIF4G1, ARHGDIA,
IGFBP4, SERPINB6, STK25, CD99, MYO9B, PLIN3, CD63, FTL, BGN, ADGRA2, TNPO2, MGAT1, ADGRE5, PGAM1, STK40, PCNX3, TOM1L2, VOPP1, BTBD2, TRIM28, RHOT2, FHL2, GNA12, RPS6KA4, MRTFA,
PSAP, TNFRSF1A, NAB2, CAVIN1, FKBP8, PDLIM1, PI4K2A, CLIP3, DGKZ, PYGB, CSK, CRTC2, EPHB4, JDP2, ARPC4, SSC5D, EIF3B, LMF2, PSMD2, WDR1, UAP1L1, BRAT1, TYK2, PKD1, U2AF2

Transcription factor: ATF4 (activating transcription factor 4)
